pacemaker neuron
Drosophila melanogaster, FlyBase phenotype annotations (phenotypic class, or the anatomical structure affected)

Neuron that supports clock-gene oscillations under light:dark cycles or constant conditions, and participates in control of the diurnal rhythm of the organism. Molecular oscillation of Period and Timeless expression levels are central to the molecular mechanism of pacemaking, and are key criteria for defining a pacemaker cell (Kaneko, 1998).

Identifier: FBbt:00006048
Synonyms: clock neuron
Parent terms: is a neuron
Child terms with annotated genes: adult pacemaker neuron (29); larval pacemaker neuron (5)

Genes whose perturbation gives this phenotype (1):
- cry (cryptochrome): cry<b> PMID:16510731

Further genes annotated to more specific terms (31):
- mt:ATPase6 (mitochondrial ATPase subunit 6)
- sli (slit)
- GLaz (Glial Lazarillo)
- LpR1 (Lipophorin receptor 1)
- mir-263b (mir-263b stem loop)
- Atpalpha (Na pump alpha subunit)
- Fer2 (48 related 2)
- Pdf (Pigment-dispersing factor)
- norpA (no receptor potential A)
- so (sine oculis)
- cyc (cycle)
- Atf-2 (Activating transcription factor-2)
- gl (glass)
- Fbxl4 (F box and leucine-rich-repeat gene 4)
- babos (babos)
- Clk (Clock)
- mir-210 (mir-210 stem loop)
- Fmr1 (Fragile X messenger ribonucleoprotein 1)
- disco (disconnected)
- Pink1 (PTEN-induced putative kinase 1)
- Rac1 (Rac1)
- Rnb (R and B)
- Pdfr (Pigment-dispersing factor receptor)
- Dscam1 (Down syndrome cell adhesion molecule 1)
- Nlg4 (Neuroligin 4)
- robo3 (roundabout 3)
- Nos (Nitric oxide synthase)
- Rh7 (Rhodopsin 7)
- hid (head involution defective)
- Bx (Beadex)
- nAChRalpha6 (nicotinic Acetylcholine Receptor alpha6)
